Organism: Homo sapiens
Source: ChEA3 tissue library, pancreas
Content: genes co-expressed with the factor in samples of this tissue

Co-expressed genes (300):
AKAP9, NECTIN4-AS1, ZNF814, ADAMTSL3, VPS13B, AC005086.2, TBC1D8B, BPTF, CTB-159G17.3, AC004824.1, AC004824.2, AC009060.1, NKTR, GOLGB1, BOD1L1, ATP9B, ZSCAN30, RBM25, EP400P1, RP11-526A4.1, AC093826.1, AC092933.4, BLOC1S6, RNPC3, BDP1,
ANKRD36B, GCC2, FNBP4, AL691477.1, ARID4A, CFAP44, MAB21L3, CTD-2583A14.11, MIPOL1, SCAPER, NRDE2, SLFN12L, LRRC37A2, SRSF11, PRRC2C, BRD10, GOLGA4, AC131263.1, SZT2, ANKRD36, KIAA1328, CCDC191, ZNF827, OR4A14P, RP11-616K22.1,
RPAP2, SPDYE5, RP3-449O17.1, FCRL5, NEMF, CCDC144BP, ZNF587, USP8, RP11-749H20.3, SCAND2P, SPDYE16, NOPCHAP1, AL354828.2, INTU, ZNF789, MPV17L, C3orf62, NPIPB5, SFSWAP, SYNE2, UBE2Q2P1, PHIP, ZFC3H1, PNN, CHD2,
PPP1R13B, TCF25, CFLAR, ZNF233, ANKDD1A, RP11-1264N5.1, FBXO15, GABPB2, PA2G4P4, AC090154.1, LUC7L3, NSRP1, MPHOSPH8, RBM41, ANKS3, CCDC146, SPDYE10, CDC42BPA, FAM228B, PCDHGA8, SLC71A3P, MTATP6P1, SFT2D2, CATSPER2, CYP3A5,
PGM5P2, BCLAF3, RP11-454F8.2, RPL7L1P12, FAM193A, SLC26A8, CCDC200, WFDC11, NPIPB3, ENOSF1, RP11-231C14.4, EFCAB6, LUC7L, CHD7, UPF3A, ANKRD12, SPDYE1, N4BP2L2, FCAR, CENPC, AC073657.1, AC004953.1, GOLGA6L5P, OFD1, ZNF383,
SLC9A4, NAIP, ZNF37BP, ARID4B, ODF2L, AL365202.1, TRIM52, RP11-484D2.3, ORC4, LRRFIP1, SREK1, SHPRH, ZNF280D, KPNA5, RP11-419C5.2, ANKRD26, ZNF37A, RP11-536C10.3, GTF2IRD2B, ZNF785, DNASE1, NCOR1, TMEM45A, BMS1P1, SULT1B1,
GTF2IP20, AC009961.5, POLR2J3, ECHDC2, ANKHD1, RSF1, TRIP11, CTC-281F24.3, AGAP6, ZNF829, ITSN2, CROCCP3, ANKRD11, MORC4, PLEKHA5, CCDC57, AC023283.1, MT-ND4L, ZNF713, ASTN2, NPIPA7, NEIL1, RP11-229P13.2, MSH5, AL023875.1,
RP5-1041C10.3, CEP290, TRIM22, AGAP5, ZNF791, AC141586.5, LRCH3, AC005077.8, ZNF154, ZNF292, PNISR, RP11-44D5.1, SRRM1, SAFB2, ATP6V0E1P2, ATRX, RILPL1, ZNF875, AC006978.6, RP11-147I3.1, AC159540.14, HTR3B, FRK, ZNF7, SPTLC3,
SLTM, INSL6, TMEM106A, PHB1P19, SPINK9, AC007326.1, PCF11, ARL17B, NBPF11, PCSK7, NPIPB4, RP11-252A24.2, MROH7, GSG1, OR7E128P, LRRC37A3, AL354822.1, EGFL8, ZMYM5, ERCC5, AL596220.1, AP000347.2, CD163, ZNF605, RP11-792A8.1,
REL, ESCO1, GPR82, NBPF9, SPDYE3, PRPF38B, AKAP13, KMT2A, AC009120.3, HERC2P9, AP002962.1, ZNF552, CYP46A1, ANKRD36C, ZNF440, ZNF8, XPNPEP3, CHKB, ANKRD18A, ZC3H13, HTN3, WASH6P, ERICH1, CCDC90B, CENATAC,
LINC01347, TSLIG3C, GTF2IP12, CEACAM19, HSF4, TMEM212, SYT15, CDK11A, STAG3L3, FAM156B, STAG3L2, EPB41L4A, LHFPL5, ZNF26, AGO3, SPDYE2, RUFY2, KLF3P1, RP11-155N3.4, USHBP1, PACRGL, AC009977.1, FAM241A, AC156455.2, RP11-1023L17.1,
FAM227A, NANOGP5, DMTF1, C2orf92, TSHZ2, AC007347.1, GGA1, AL132640.1, RP11-1277A3.2, RP11-496D1.2, LRIG2, SCAF11, PHYKPL, RBBP6, PRSS48, AC026348.1, MTND2P28, HOOK2, COG7, WASH7P, RP11-644F5.10, TPRXL, KMT2E, RAB4B, EFHC1

Transcription factor: BAZ2B (bromodomain adjacent to zinc finger domain 2B)
